Organism: Xenopus tropicalis
Source: Gene Ontology annotations
Aspect: biological process
Evidence codes: IBA biological aspect of ancestor

Genes annotated directly: involved in, IBA (4):
- polr1b (polymerase (RNA) I polypeptide B)
- polr2e (polymerase (RNA) II (DNA directed) polypeptide E, 25kDa)
- mmd (monocyte to macrophage differentiation-associated)
- polr1e (polymerase (RNA) I polypeptide E)

GO term: transcription elongation by RNA polymerase I
The extension of an RNA molecule after transcription initiation and promoter clearance at an RNA polymerase I specific promoter by the addition of ribonucleotides catalyzed by RNA polymerase I.
Identifier: GO:0006362
Synonyms: RNA elongation from Pol I promoter; transcription elongation from RNA polymerase I promoter
Parent terms: is a DNA-templated transcription elongation; part of transcription by RNA polymerase I
